# regulation of chromatin binding (GO:0035561)

Organism: Drosophila melanogaster
Source: FlyEnrichr library GO Biological Process GeneRIF Predicted zscore
Set type: genes predicted for the term from their co-expression with genes already linked to it

Genes (13):
snama, Tlk, H, fs(1)h, pds5, east, Polr2A, nito, pzg, woc, Spc105R, hang, Nup153
